# WDR45B

Organism: Homo sapiens
Source: miEAA, miRTarBase mature

microRNAs (63):
hsa-miR-1226-3p, hsa-miR-1237-5p, hsa-miR-1252-3p, hsa-miR-139-3p, hsa-miR-1468-3p, hsa-miR-1470, hsa-miR-149-3p, hsa-miR-1914-3p, hsa-miR-19a-3p, hsa-miR-19b-3p, hsa-miR-3175, hsa-miR-3184-5p, hsa-miR-323a-3p, hsa-miR-3661, hsa-miR-423-5p, hsa-miR-4283, hsa-miR-433-3p, hsa-miR-4446-5p, hsa-miR-4488, hsa-miR-4535, hsa-miR-4643, hsa-miR-466, hsa-miR-4667-3p, hsa-miR-4685-5p, hsa-miR-4697-5p,
hsa-miR-4728-5p, hsa-miR-4755-5p, hsa-miR-4761-3p, hsa-miR-4789-3p, hsa-miR-4800-5p, hsa-miR-492, hsa-miR-494-3p, hsa-miR-5006-3p, hsa-miR-5194, hsa-miR-520d-5p, hsa-miR-524-5p, hsa-miR-548aj-5p, hsa-miR-548aw, hsa-miR-548f-5p, hsa-miR-548g-5p, hsa-miR-548x-5p, hsa-miR-595, hsa-miR-600, hsa-miR-631, hsa-miR-637, hsa-miR-642a-5p, hsa-miR-648, hsa-miR-659-5p, hsa-miR-6734-5p, hsa-miR-6738-5p,
hsa-miR-6753-5p, hsa-miR-6785-5p, hsa-miR-6825-5p, hsa-miR-6837-5p, hsa-miR-6846-5p, hsa-miR-6848-5p, hsa-miR-6852-5p, hsa-miR-6861-3p, hsa-miR-6883-5p, hsa-miR-744-5p, hsa-miR-766-3p, hsa-miR-7851-3p, hsa-miR-8071
